Organism: Homo sapiens
Source: Alliance of Genome Resources disease annotations
Evidence codes: IAGP association of genotype and phenotype

Associated genes (1):
- TGFBI (transforming growth factor beta induced): implicated, IAGP

Disease: granular corneal dystrophy 2
An corneal granular dystrophy that is characterized by recurrent erosions and stellate or thorn-like opacification located in the cornea, hyaline and amyloid deposits in the stroma, and progressive vision loss later in life, and has material basis in autosomal dominant inheritance of mutation of transforming growth factor beta-induced gene on chromosome 5q31.1, which encodes keratoepithelin. Abnormalities lead to increased hyaline and amyloid protein deposition and disruption of the corneal surface.
Identifier: DOID:0060444
Synonyms: ACD; Avellino corneal dystrophy; CDA; CGD2; combined granular-lattice corneal dystrophies; combined granular-lattice corneal dystrophy
Parent terms: is a granular corneal dystrophy
